Phenotype: Abnormally shaped carpal bones
Species: Homo sapiens
Database: Human Phenotype Ontology gene annotations
Identifier: HP:0006014
Synonyms: Abnormally shaped wrist bones
Parent terms: is a Abnormal carpal morphology
Child terms with annotated genes: Irregular carpal bones (3); Large carpal bones (2)

Genes with this phenotype in their diseases (2):
- KIF22 (kinesin family member 22): Spondyloepimetaphyseal dysplasia with joint laxity, leptodactylic type (ORPHA:93360, frequent)
- GDF5 (growth differentiation factor 5): Acromesomelic dysplasia, Hunter-Thompson type (ORPHA:968, frequent); acromesomelic dysplasia, Hunter-Thompson type (OMIM:201250)

Further genes annotated to more specific terms (5):
- GNPTAB (N-acetylglucosamine-1-phosphate transferase subunits alpha and beta)
- DYM (dymeclin)
- COMP (cartilage oligomeric matrix protein)
- IDH1 (isocitrate dehydrogenase (NADP(+)) 1)
- EIF2AK3 (eukaryotic translation initiation factor 2 alpha kinase 3)
